Organism: Mus musculus
Source: singleCellBase
Tissue: Submandibular glands

Markers, PMID 30232460 (3):
- Trp63 (transformation related protein 63)
- Krt5 (keratin 5)
- Krt14 (keratin 14)

Cell type: Basal cells, Submandibular glands
Papers: Genetic and scRNA-seq Analysis Reveals Distinct Cell Populations that Contribute to Salivary Gland Development and Maintenance
